# Popov-Chang syndrome

Organism: Rattus norvegicus
Source: Rat Genome Database disease ontology annotations
Evidence codes: ISO sequence orthology

An autosomal dominant intellectual developmental disorder characterized by global developmental delay and impaired intellectual development with poor or absent speech that has material basis in heterozygous mutation in the YWHAZ gene on chromosome 8q22.

Genes annotated directly (1):
- Ywhaz (tyrosine 3-monooxygenase/tryptophan 5-monooxygenase activation protein, zeta): ISO from OMIM; ISO from ClinVar PMID:25741868

Identifier: DOID:0070709
Synonyms: NEDISDF; neurodevelopmental disorder with impaired speech and dysmorphic features; POPCHAS
Parent terms: is a autosomal dominant intellectual developmental disorder; is a speech disorder
